Organism: Mus musculus
Source: Alliance of Genome Resources curated wild-type expression
Aspect: anatomical structure

Genes expressed here (193):
- 2900026A02Rik: (TS23, RNA in situ) PMID:21267068
- Acvr1: (TS20, immunohistochemistry) PMID:10704880
- Adamtsl4: (TS24, RNA in situ) PMID:26405179; (TS28, RNA in situ) PMID:26405179
- Afdn: (TS28, immunohistochemistry) PMID:10704870
- Alcam (activated leukocyte cell adhesion molecule): (TS23, RNA in situ) PMID:21267068
- Aldh1a3: (TS23, RNA in situ) PMID:21267068
- Alk (anaplastic lymphoma kinase): (TS22, immunohistochemistry) PMID:16458083; (TS23, immunohistochemistry) PMID:16458083
- Anxa8: (TS28, immunohistochemistry) PMID:17082908
- Apc: (TS21, immunohistochemistry) PMID:19515997
- Arf4: (TS23, RNA in situ) PMID:21267068
- Arhgef25: (TS28, immunohistochemistry) PMID:21663592
- Bmp6: (TS28, immunohistochemistry) PMID:8421061
- Bmp7: (TS20, knock-in reporter) PMID:19563471
- Bsg: (TS20, immunohistochemistry) PMID:15037112
- Bspry: (TS23, RNA in situ) PMID:21267068
- Ca12: (TS23, RNA in situ) PMID:21267068
- Capg: (TS23, RNA in situ) PMID:21267068
- Capn2: (TS19, immunohistochemistry) PMID:12634108; (TS20, immunohistochemistry) PMID:12634108
- Ccn2: (TS24, immunohistochemistry) PMID:18481203
- Ccn5: (TS24, immunohistochemistry) PMID:18481203
- Cd164: (TS23, RNA in situ) PMID:21267068
- Cdc42: (TS27, immunohistochemistry) PMID:17653061; (TS28, immunohistochemistry) PMID:17653061; 1 more
- Cdcp1: (TS23, RNA in situ) PMID:21267068
- Cdh1: (TS19, immunohistochemistry) PMID:12761851; (TS27, immunohistochemistry) PMID:27687499; 6 more
- Cdh3: (TS20, RNA in situ) PMID:12126948; (TS21, RNA in situ) PMID:11748141; 2 more
- Chd7: (TS20, immunohistochemistry) PMID:26670829
- Cldn4: (TS23, RNA in situ) PMID:21267068
- Col15a1: (TS26, immunohistochemistry) PMID:14752666; (TS22, immunohistochemistry) PMID:14752666; 1 more
- Col17a1: (TS23, RNA in situ) PMID:21267068
- Col2a1: (TS22, RNA in situ) PMID:1879363
- Crim1 (cysteine rich transmembrane BMP regulator 1): (TS26, RNA in situ) PMID:10842084; (TS21, RNA in situ) PMID:10842084; 4 more
- Cthrc1: (TS28, immunohistochemistry) PMID:16678498
- Ctnnb1: (TS28, immunohistochemistry) PMID:19892877
- Cxcl14: (TS24, RNA in situ) PMID:23727298; (TS28, RNA in situ) PMID:23727298; 1 more
- Cyp1b1: (TS25, immunohistochemistry) PMID:17325023; (TS23, immunohistochemistry) PMID:17325023; 1 more
- Cyp26a1: (TS22, RNA in situ) PMID:30786278; (TS24, RNA in situ) PMID:30786278
- Dach1: (TS19, immunohistochemistry) PMID:16024294
- Dag1: (TS19, immunohistochemistry) PMID:17676646
- Dapl1: (TS28, immunohistochemistry) PMID:15920738; (TS27, immunohistochemistry) PMID:15920738; 1 more
- Ddx5: (TS23, immunohistochemistry) PMID:19892877
- Dhrs3: (TS23, RNA in situ) PMID:21267068
- Dkk1: (TS28, RNA in situ) PMID:15053977; (TS27, RNA in situ) PMID:15053977; 2 more
- Dkk2: (TS26, RNA in situ) PMID:15053977; (TS22, RNA in situ) PMID:15053977; 2 more
- Dkk3: (TS28, RNA in situ) PMID:15053977; (TS22, RNA in situ) PMID:15053977; 2 more
- Dock7: (TS23, RNA in situ) PMID:21267068
- Dsc2: (TS23, RNA in situ) PMID:21267068
- Dsg2: (TS23, RNA in situ) PMID:21267068
- Dstn: (TS23, RNA in situ) PMID:21267068
- Eda: (TS28, RNA in situ) PMID:31221639; (TS20, RNA in situ) PMID:12972005; 4 more
- Edar: (TS24, RNA in situ) PMID:31221639; (TS28, RNA in situ) PMID:31221639; 2 more
- Elf1: (TS23, RNA in situ) PMID:21267068
- Elf3: (TS24, RNA in situ) PMID:11025204; (TS27, RNA in situ) PMID:11025204; 1 more
- Emp1: (TS24, RNA in situ) PMID:30786278
- Epcam: (TS23, RNA in situ) PMID:21267068
- Esrp2: (TS23, RNA in situ) PMID:21267068
- Ezr: (TS23, RNA in situ) PMID:21267068
- F11r: (TS24, immunohistochemistry) PMID:17118692; (TS27, immunohistochemistry) PMID:17118692; 3 more
- F3: (TS20, RNA in situ) PMID:8291612; (TS23, RNA in situ) PMID:21267068
- Fam110d: (TS23, RNA in situ) PMID:21267068
- Fgfr1: (TS23, immunohistochemistry) PMID:12644244
- Fgfr2: (TS24, RNA in situ) PMID:7655084; (TS23, RNA in situ) PMID:38921483; 2 more
- Firre: (TS23, RNA in situ) PMID:21267068
- Fndc1: (TS23, RNA in situ) PMID:21267068
- Foxo1: (TS19, knock-in reporter) PMID:21397048; (TS20, knock-in reporter) PMID:21397048; 1 more
- Fras1: (TS20, immunohistochemistry) PMID:17251066; (TS24, immunohistochemistry) PMID:17251066
- Frem1: (TS24, immunohistochemistry) PMID:17251066; (TS20, immunohistochemistry) PMID:17251066
- Frem2: (TS24, immunohistochemistry) PMID:17251066; (TS20, immunohistochemistry) PMID:17251066; 1 more
- Frem3: (TS24, immunohistochemistry) PMID:17251066; (TS20, immunohistochemistry) PMID:17251066
- Fzd1: (TS19, RNA in situ) PMID:18364260
- Gja1: (TS20, immunohistochemistry) PMID:1315676
- Gpm6a: (TS23, RNA in situ) PMID:21267068
- Gpsm2: (TS28, RNA in situ) PMID:19122831; (TS28, immunohistochemistry) PMID:19122831; 2 more
- Grhl1: (TS23, RNA in situ) PMID:21267068
- Grhl2: (TS23, RNA in situ) PMID:21267068
- Gtf2ird1: (TS22, immunohistochemistry) PMID:12971990; (TS20, immunohistochemistry) PMID:12971990; 1 more
- Hdgf: (TS28, immunohistochemistry) PMID:18570251
- Hes1 (hes family bHLH transcription factor 1): (TS23, RNA in situ) PMID:21267068
- Hip1r: (TS23, RNA in situ) PMID:21267068
- Hmga2: (TS24, RNA in situ) PMID:30786278
- Hmgn1: (TS27, immunohistochemistry) PMID:18502697; (TS28, immunohistochemistry) PMID:18502697
- Hmgn2: (TS28, immunohistochemistry) PMID:18502697
- Hmgn3: (TS20, immunohistochemistry) PMID:18502697; (TS22, immunohistochemistry) PMID:18502697; 2 more
- Itga2: (TS26, immunohistochemistry) PMID:7521231
- Itga3: (TS23, RNA in situ) PMID:21267068
- Itga9: (TS28, immunohistochemistry) PMID:8601035
- Itgb4: (TS22, immunohistochemistry) PMID:9013328
- Jag2: (TS23, RNA in situ) PMID:21267068
- Jup (junction plakoglobin): (TS23, RNA in situ) PMID:21267068
- Kdm5a: (TS23, RNA in situ) PMID:21267068
- Klf5 (Kruppel-like transcription factor 5): (TS20, RNA in situ) PMID:21600198; (TS28, RNA in situ) PMID:21600198; 2 more
- Klf6: (TS20, RNA in situ) PMID:15557439; (TS23, immunohistochemistry) PMID:15557439; 3 more
- Krt10: (TS23, RNA in situ) PMID:21267068; (TS28, immunohistochemistry) PMID:19892877
- Krt12: (TS24, immunohistochemistry) PMID:19892877; (TS27, immunohistochemistry) PMID:16431949; 14 more
- Krt13: (TS23, RNA in situ) PMID:21267068
- Krt14: (TS25, immunohistochemistry) PMID:16431949; (TS27, immunohistochemistry) PMID:16431949; 5 more
- Krt15: (TS23, RNA in situ) PMID:21267068
- Krt16: (TS23, RNA in situ) PMID:21267068
- Krt18: (TS19, RNA in situ) PMID:15615879; (TS23, RNA in situ) PMID:21267068
- Krt4: (TS26, immunohistochemistry) PMID:7531631; (TS23, RNA in situ) PMID:21267068
- Krt5: (TS23, immunohistochemistry) PMID:12653252
- Lama1: (TS19, immunohistochemistry) PMID:17676646; (TS23, RNA in situ) PMID:21267068
- Lama5: (TS23, RNA in situ) PMID:21267068
- Lamb1: (TS23, RNA in situ) PMID:1725162
- Lgals3: (TS27, immunohistochemistry) PMID:12649736
- Limk1: (TS20, immunohistochemistry) PMID:21167960
- Lrp4: (TS26, RNA in situ) PMID:30352686
- Lypd3 (Ly6/Plaur domain containing 3): (TS28, immunohistochemistry) PMID:21339181
- Meis2: (TS22, RNA in situ) PMID:9337138
- Mfge8: (TS23, RNA in situ) PMID:21267068
- Mfn2: (TS22, RNA in situ) PMID:29367651; (TS23, RNA in situ) PMID:29367651; 1 more
- Mir184: (TS28, RNA in situ) PMID:22367714
- Mir204: (TS23, RNA in situ) PMID:21267068
- Mirlet7d: (TS19, RNA in situ) PMID:31653921; (TS21, RNA in situ) PMID:31653921
- Mki67: (TS28, immunohistochemistry) PMID:21600198; (TS23, immunohistochemistry) PMID:12653252
- Mllt3: (TS23, RNA in situ) PMID:21267068
- Msx2: (TS19, RNA in situ) PMID:1682128; (TS20, RNA in situ) PMID:1682128
- Mtcl1: (TS23, RNA in situ) PMID:21267068
- Mycn: (TS21, knock-in reporter) PMID:24397388
- Ndfip2: (TS23, RNA in situ) PMID:21267068
- Ndn: (TS23, RNA in situ) PMID:21267068
- Ndrg1: (TS24, RNA in situ) PMID:30786278; (TS22, RNA in situ) PMID:30786278
- Nes: (TS20, immunohistochemistry) PMID:10842089
- Nf2: (TS28, immunohistochemistry) PMID:8930405; (TS18, immunohistochemistry) PMID:8930405
- Nherf1: (TS23, RNA in situ) PMID:21267068
- Nnat (neuronatin): (TS20, immunohistochemistry) PMID:28038958; (TS28, immunohistochemistry) PMID:28038958
- Notch1: (TS21, RNA in situ) PMID:1425352
- Npnt: (TS26, RNA in situ) PMID:38246333; (TS22, immunohistochemistry) PMID:38246333; 1 more
- Nr2f2: (TS22, RNA in situ) PMID:30786278; (TS24, RNA in situ) PMID:30786278
- Nr3c1: (TS23, immunohistochemistry) PMID:12653252; (TS25, immunohistochemistry) PMID:12653252
- Nrp1: (TS20, immunohistochemistry) PMID:21075075; (TS26, immunohistochemistry) PMID:21075075; 6 more
- Ofcc1: (TS22, RNA in situ) PMID:19766735
- Opa3: (TS28, immunohistochemistry) PMID:21613372
- Optn: (TS28, immunohistochemistry) PMID:15607428
- Osr2: (TS22, RNA in situ) PMID:11520675
- Ostf1 (osteoclast stimulating factor 1): (TS28, knock-in reporter) PMID:28936620
- Otx1: (TS20, RNA in situ) PMID:7779685
- Pax6 (paired box 6): (TS24, immunohistochemistry) PMID:19892877; (TS24, immunohistochemistry) PMID:18367164; 11 more
- Pdgfc: (TS24, immunohistochemistry) PMID:11744381
- Perp: (TS23, RNA in situ) PMID:21267068
- Pitx2: (TS26, immunohistochemistry) PMID:19801652; (TS23, immunohistochemistry) PMID:10822271; 2 more
- Plekhg3: (TS23, RNA in situ) PMID:21267068
- Plxna1: (TS22, immunohistochemistry) PMID:21075075; (TS28, RT-PCR) PMID:21075075; 2 more
- Podn: (TS23, RNA in situ) PMID:21267068
- Pou6f2 (POU domain, class 6, transcription factor 2): (TS24, immunohistochemistry) PMID:29370175
- Ppp1r13l: (TS23, immunohistochemistry) PMID:22928477; (TS22, immunohistochemistry) PMID:22928477
- Ppp1r1a: (TS24, immunohistochemistry) PMID:10960791
- Prxl2a: (TS23, RNA in situ) PMID:21267068
- Psmd12: (TS23, RNA in situ) PMID:21267068
- Rac1: (TS27, immunohistochemistry) PMID:17653061; (TS28, immunohistochemistry) PMID:17653061; 1 more
- Ralgps2: (TS23, RNA in situ) PMID:21267068
- Rapgef5: (TS22, RNA in situ) PMID:31163262
- Rassf9: (TS23, RNA in situ) PMID:21267068
- Rhoa: (TS27, immunohistochemistry) PMID:17653061; (TS25, immunohistochemistry) PMID:17653061; 1 more
- Ripk4: (TS23, RNA in situ) PMID:21267068
- Rmdn3 (regulator of microtubule dynamics 3): (TS24, immunohistochemistry) PMID:18084773; (TS20, immunohistochemistry) PMID:18084773; 3 more
- Runx1: (TS23, RNA in situ) PMID:21267068
- Runx3 (runt related transcription factor 3): (TS23, RNA in situ) PMID:21267068
- S100a6: (TS24, RNA in situ) PMID:11180952
- Sdc1: (TS23, immunohistochemistry) PMID:2015796
- Sdc4: (TS23, RNA in situ) PMID:21267068
- Sema3a: (TS28, immunohistochemistry) PMID:21075075; (TS24, immunohistochemistry) PMID:21075075; 6 more
- Serpinh1: (TS22, RNA in situ) PMID:8944545; (TS21, RNA in situ) PMID:8944545
- Six3: (TS19, immunohistochemistry) PMID:16024294
- Slc16a1: (TS20, immunohistochemistry) PMID:15037112
- Slc3a2: (TS28, immunohistochemistry) PMID:31396687
- Slc7a11 (solute carrier family 7 (cationic amino acid transporter, y+ system), member 11): (TS28, immunohistochemistry) PMID:31396687
- Snai2 (snail family zinc finger 2): (TS24, RNA in situ) PMID:30786278
- Snx5: (TS23, RNA in situ) PMID:21267068
- Sp1: (TS23, RNA in situ) PMID:16249485; (TS28, RNA in situ) PMID:16249485; 8 more
- Spred2: (TS19, knock-in reporter) PMID:20882678; (TS21, knock-in reporter) PMID:20882678
- Stxbp2: (TS23, RNA in situ) PMID:21267068
- Sybu: (TS28, immunohistochemistry) PMID:16750881
- Tacstd2: (TS23, RNA in situ) PMID:21267068
- Tbc1d8: (TS23, RNA in situ) PMID:21267068
- Tfap2b: (TS23, RNA in situ) PMID:21267068; (TS20, RNA in situ) PMID:31638440
- Tff3: (TS26, immunohistochemistry) PMID:28485250; (TS24, immunohistochemistry) PMID:28485250; 3 more
- Tgfa: (TS24, RNA in situ) PMID:8877107
- Tgfbi: (TS23, RNA in situ) PMID:12963107; (TS24, RNA in situ) PMID:12963107; 4 more
- Tgif2: (TS23, RNA in situ) PMID:21267068
- Tjp1: (TS28, immunohistochemistry) PMID:17064680; (TS28, immunohistochemistry) PMID:36049534
- Tkt (transketolase): (TS28, northern) PMID:8969223; (TS27, RNA in situ) PMID:8969223; 1 more
- Tlr7: (TS28, immunohistochemistry) PMID:40521682; (TS24, immunohistochemistry) PMID:40521682
- Tpd52: (TS23, RNA in situ) PMID:21267068
- Trim29: (TS23, RNA in situ) PMID:21267068
- Tsc22d1 (TSC22 domain family, member 1): (TS22, RNA in situ) PMID:16759280
- Usp8: (TS24, immunohistochemistry) PMID:20633544; (TS22, immunohistochemistry) PMID:20633544
- Usp9x: (TS28, immunohistochemistry) PMID:10704870
- Vsnl1 (visinin-like 1): (TS23, immunohistochemistry) PMID:22138150
- Wnt5a (WNT family member 5A): (TS26, RNA in situ) PMID:15053977; (TS23, RNA in situ) PMID:15053977; 3 more
- Wnt5b: (TS27, RNA in situ) PMID:15053977; (TS23, RNA in situ) PMID:15053977; 3 more
- Wnt7a: (TS26, RNA in situ) PMID:15053977; (TS23, RNA in situ) PMID:15053977; 3 more
- Wnt8a: (TS23, RNA in situ) PMID:15053977; (TS26, RNA in situ) PMID:15053977; 3 more
- Wnt8b: (TS23, RNA in situ) PMID:15053977; (TS28, RNA in situ) PMID:15053977; 3 more

Structure: cornea epithelium
Identifier: EMAPA:17162
Parent terms: is a eye epithelium; part of cornea
